Kinase: GUCY2D (guanylate cyclase 2D, retinal)
Species: Homo sapiens
Database: KEA3, Cheng.PPI library
Content: binding partners compiled by Cheng and colleagues

Interacting proteins (6):
- FYN (FYN proto-oncogene, Src family tyrosine kinase)
- GUCA1A (guanylate cyclase activator 1A)
- GUCA1B (guanylate cyclase activator 1B)
- GUCA2B (guanylate cyclase activator 2B)
- RGS9 (regulator of G protein signaling 9)
- S100B (S100 calcium binding protein B)
